GO term: regulation of retrograde protein transport, ER to cytosol
Species: Dictyostelium discoideum
Database: Gene Ontology annotations
Description: Any process that modulates the frequency, rate or extent of retrograde protein transport, ER to cytosol.
Identifier: GO:1904152
Synonyms: regulation of protein dislocation from ER; regulation of protein retrotranslocation from ER; regulation of retrograde protein transport, endoplasmic reticulum to cytosol
Parent terms: is a regulation of protein transport
Regulates: regulates retrograde protein transport, ER to cytosol
Aspect: biological process
Evidence codes: ISS sequence or structural similarity

Genes annotated directly (1):
- derl2 (hypothetical protein): involved in, ISS
